Organism: Caenorhabditis elegans
Source: Gene Ontology annotations
Aspect: cellular component
Evidence codes: IBA biological aspect of ancestor

Genes annotated directly: part of, IBA (8):
- gab-1
- lgc-34 (Neurotransmitter-gated ion-channel ligand-binding domain-containing protein)
- exp-1
- lgc-35
- lgc-37 (Ligand-Gated ion Channel)
- lgc-43 (Neurotransmitter-gated ion-channel ligand-binding domain-containing protein)
- lgc-36 (Ligand-Gated ion Channel)
- lgc-38

GO term: GABA-A receptor complex
A protein complex which is capable of GABA-A receptor activity. In human, it is usually composed of either two alpha, two beta and one gamma chain of the GABA-A receptor subunits or 5 chains of the GABA-A receptor subunits rho1-3 (formally known as GABA-C receptor).
Identifier: GO:1902711
Parent terms: is a GABA receptor complex
